Organism: Homo sapiens
Source: Harmonizome dataset DisGeNET Gene-Disease Associations
Set type: disease
Association: gene-disease associations curated from genetic association studies
Measurement: genetic association by data aggregation from genome-wide association and other genetic association studies

Genes (9):
ESR1, POMC, CHGA, FOLR1, ESM1, FOXL2, GH1, PRL, CHGB

Gene list: Null Cell Pituitary Gland Adenoma
Link: https://www.disgenet.org/browser/0/1/0/C1709286
